microRNA set: AT1G08910
Species: Arabidopsis thaliana
Database: miEAA, NPInter mature

microRNAs (1):
ath-miR5016
